Set: RPL6A
Species: Saccharomyces cerevisiae
Database: YeastEnrichr library PPI Hubs BioGRID 2018
Set type: interaction partners of the named gene

Genes (69):
ARB1 BFR1 BRE5 CPR6 CRM1 DBP8 DHH1 DSN1 ESC1 FAP7 GIS2 HSP82 HYP2 IKS1 IPI1 MAK5 MRT4 MYO1 NAB2 NAF1 NOC2 NOC4 NOG2 NOP13 NOP15
ORC1 PAT1 PRR1 PSK1 PUF2 PUF3 RAI1 RIX1 RKR1 RLP7 RPF2 RPL16A RPL23A RPL2A RPN1 RPN10 RPN11 RQC1 RRP15 RRP17 RVB1 RVB2 SAM50 SBP1 SCP160
SEC31 SLF1 SNF1 SNL1 SRO9 SSB2 TIF5 TMA108 TMA46 TOM1 UBC UBP10 UBP3 URA7 VAM6 VID24 VID30 YNCL0033C YNCO0005W
